# abolished mitotic spindle assembly

Organism: Schizosaccharomyces pombe
Source: PomBase single-locus phenotype annotations

A cell phenotype in which mitotic spindle assembly does not occur.

Genes whose perturbation gives this phenotype (5):
- mal3 (microtubule-binding protein Mal3): mal3+ (wild_type, Overexpression, microscopy) PMID:9348288
- nda3 (beta-1 tubulin): nda3-KM311 (amino_acid_mutation, Not assayed or wild type, microscopy) PMID:3040264; nda3-KM311 (amino_acid_mutation, Not assayed or wild type, microscopy) PMID:18362178
- plo1 (Polo kinase Plo1): plo1-ts2 (amino_acid_mutation, Not assayed or wild type, cell growth assay) PMID:12815070
- sad1 (protein Sad1): sad1.2 (amino_acid_mutation, Not assayed or wild type, microscopy) PMID:27889481
- tbf1 (DNA-binding factor Trf1): tbf1delta (deletion, microscopy) PMID:19074598

Identifier: FYPO:0001683
Synonyms: abolished mitotic spindle assembly during vegetative growth; spindle assembly involved in mitosis abolished
Parent terms: is a abnormal mitotic spindle assembly
